Disease: ossifying fibroma
Species: Homo sapiens
Database: Rat Genome Database disease ontology annotations
Description: A bone benign neoplasm that is located in the mouth and results in an overgrowth of gingival tissue due to irritation or trauma.
Identifier: DOID:180
Synonyms: fibro-osteoma; OSSIFYING FIBROMA OF THE JAW; Ossifying Fibromas
Parent terms: is a fibroma; is a bone benign neoplasm; is a Bone Tissue Neoplasms
Evidence codes: IAGP association of genotype and phenotype; ISS sequence or structural similarity

Genes annotated directly (2):
- CDC73 (cell division cycle 73): IAGP from ClinVar
- MEN1 (menin 1): ISS from MouseDO
